# Gaucher's disease perinatal lethal

Organism: Homo sapiens
Source: Rat Genome Database disease ontology annotations
Evidence codes: EXP inferred from experiment; IAGP association of genotype and phenotype

A Gaucher's Disease characterized by perinatal lethality and rapid progression of neurological deterioration that has material basis in homozygous or compound heterozygous mutation in the GBA1 gene on chromosome 1q22.

Genes annotated directly (1):
- GBA1 (glucosylceramidase beta 1): EXP from CTD; IAGP from ClinVar; IAGP from ClinVar PMID:10079102; 5 more | susceptibility, IAGP from OMIM

Identifier: DOID:0110960
Synonyms: Gaucher disease, collodion type; Gaucher disease, fetal; GAUCHER DISEASE, PERINATAL LETHAL
Parent terms: is a Gaucher's disease
